Organism: Homo sapiens
Source: Harmonizome dataset GO Biological Process Annotations 2025
Set type: biological process
Association: gene-biological process associations from curated gene annotations
Measurement: association by literature curation

Genes (15):
C1D, CARMIL2, CLASP1, CLASP2, CST3, DDR1, DDR2, DPP4, FGFR4, FSCN1, GLMN, IL6, MELTF, PDPN, TGFB1

Gene set: regulation of extracellular matrix disassembly
Any process that modulates the rate, frequency or extent of extracellular matrix disassembly. Extracellular matrix disassembly is a process that results in the breakdown of the extracellular matrix. (Gene Ontology, GO_0010715)
Link: http://amigo.geneontology.org/amigo/term/GO:0010715
